Disease: Ventilator-Induced Lung Injury
Species: Rattus norvegicus
Database: Rat Genome Database disease ontology annotations
Description: Lung damage that is caused by the adverse effects of PULMONARY VENTILATOR usage. The high frequency and tidal volumes produced by a mechanical ventilator can cause alveolar disruption and PULMONARY EDEMA.
Identifier: DOID:9000945
Synonyms: Ventilator-Induced Lung Injuries
Parent terms: is a Lung Injury
Child terms with annotated genes: bronchopulmonary dysplasia (39); Pneumonia, Ventilator-Associated (1)
Evidence codes: IDA direct assay; IEP expression pattern; IMP mutant phenotype; ISO sequence orthology

Genes annotated directly (25):
- Gadd45a (growth arrest and DNA-damage-inducible, alpha): ISO PMID:19124556
- Elane (elastase, neutrophil expressed): ISO PMID:18276796
- Il22 (interleukin 22): ISO PMID:20463292
- Map3k5 (mitogen-activated protein kinase kinase kinase 5): IEP PMID:24126891
- Tlr2 (toll-like receptor 2): treatment, IEP PMID:25476077
- Mmp7 (matrix metallopeptidase 7): IEP PMID:21567117; IEP PMID:21935365
- Pik3cg (phosphatidylinositol-4,5-bisphosphate 3-kinase, catalytic subunit gamma): ISO PMID:16374167
- Nos2 (nitric oxide synthase 2): IEP PMID:12562562
- Scgb1a1 (secretoglobin family 1A member 1): ISO PMID:15608088
- Akt1 (AKT serine/threonine kinase 1): ISO PMID:19124556
- Erbb2 (erb-b2 receptor tyrosine kinase 2): ameliorates, IMP PMID:30813222
- Il10 (interleukin 10): treatment, IDA PMID:22106021; IDA PMID:23890086
- Tacr1 (tachykinin receptor 1): IMP PMID:20176632
- Il1r1 (interleukin 1 receptor type 1): ISO PMID:17901159
- Serpine1 (serpin family E member 1): IEP PMID:18768578
- Ptgs2 (prostaglandin-endoperoxide synthase 2): IMP PMID:21048090
- Mmp9 (matrix metallopeptidase 9): ISO PMID:18223162
- Nfkbia (NFKB inhibitor alpha): IEP PMID:20199666
- Hmgb1 (high mobility group box 1): treatment, IMP PMID:24058610
- Atp1a2 (ATPase Na+/K+ transporting subunit alpha 2): IMP PMID:18424620
- Fos (Fos proto-oncogene, AP-1 transcription factor subunit): treatment, IEP PMID:34986829
- Axin2 (axin 2): IEP PMID:21935365
- Il1rn (interleukin 1 receptor antagonist): IEP PMID:22782699
- Il1b (interleukin 1 beta): IDA PMID:22007788; IMP PMID:20452617; ISO PMID:20574227
- Trpa1 (transient receptor potential cation channel, subfamily A, member 1): treatment, IMP PMID:23846257

Further genes annotated to more specific terms (34):
Bax, Bid, Casp3, Casp8, Casp9, Cat, Ccbe1, Ccl7, Cd209c, Cd209d, Chi3l1, Cxcl1, Dag1, Edn1, Epas1, Flt1, Gc, Gstm1, Gstp1, Gstt1, H19, Hif1a, Mbl2, Mif, Muc1,
Pogz, Postn, Sftpa1, Sftpb, Sftpd, Tnf, Tp53, Txn1, Vdr
